# PD183321

Organism: Homo sapiens
Source: Probes & Drugs

Targets (13):
- CA5B (carbonic anhydrase 5B): biochemical pActivity 4.5
- CA6 (carbonic anhydrase 6): biochemical pActivity 4.35
- CA9 (carbonic anhydrase 9): biochemical pActivity 5.27
- CA2 (carbonic anhydrase 2): biochemical pActivity 4.21
- CA12 (carbonic anhydrase 12): biochemical pActivity 5.25
- CA4 (carbonic anhydrase 4): biochemical pActivity 4.5
- CA14 (carbonic anhydrase 14): biochemical pActivity 7.32
- CA7 (carbonic anhydrase 7): biochemical pActivity 4.49
- CA5A (carbonic anhydrase 5A): biochemical pActivity 5.33
- CA15: biochemical pActivity 5.19
- CA1 (carbonic anhydrase 1): biochemical pActivity 7.18
- CA13 (carbonic anhydrase 13): biochemical pActivity 5.18
- CA3 (carbonic anhydrase 3): biochemical pActivity 4.75
